Organism: Homo sapiens
Source: ChEA3 tissue library, lymphatic
Content: genes co-expressed with the factor in samples of this tissue

Co-expressed genes (300):
CCNK, SF3A1, ZNF142, RELA, ISG20L2, FAM222B, PROSER1, GPATCH8, SAP130, ELF4, PLP2, CCDC97, RNF214, ZNF384, POLR2A, MYD88, UBQLN2, TAF3, UBIAD1, MOB3A, TBC1D25, SRCAP, ZBTB9, WBP11, BICRAL,
TMEM216, CASP2, CS, TOX4, RAB7A, UBAP1, DCAF5, MSN, DAZAP2, TRIM62, PCIF1, FXYD5, TNIK, BIN2, PPP1R11, IL2RG, RNF4, SLC25A44, RP11-244H3.4, LSM12P1, TGOLN2, MRTFA, PORCN, MAPK1IP1L, GPR132,
PAK2, MAPRE2, SIN3A, WASF2, PITPNB, AC006978.6, RASSF5, CTA-313A17.3, TAPBP, CTD-3214H19.4, ASB8, POLR3C, ZNF592, KCTD7, EPS15L1, ZNF597, WIPF2, SPATA2, ARHGEF3, RABL2B, ADGRE5, SMG7, IKZF5, DUSP18, ATF6B,
TMEM229B, GIT2, CDKN2D, SNAP29, GORASP2, NLRC3, DTX2P1, BMAL1, C9orf78, USP21, KDM2A, SLC44A2, USB1, IRF1, NDEL1, ABHD15, FOXJ3, MAML1, LASP1, RP11-111H13.1, NR1D1, RPUSD3, USP4, UBE3B, GLIPR2,
SF3B4, THEM5, RP11-460E7.8, AP3M1, ZNF687, CRTC2, CORO2A, CBLB, ST20-MTHFS, CELF2, STK10, GPR68, IL12RB1, SNRPA1, C1orf174, ZNF575, AC141586.5, SYNRG, TTC31, EFCAB14, KMT2E, RAC2, RIPK2, POM121C, HCFC1,
C16orf54, PRAF2, RP11-514P8.7, SAMD10, DUSP12, CACNB1, ARCN1, LRRC8D, FOXJ2, RIOK3, POM121, SRRM1, GPR174, RAPGEF6, C5orf22, GPR75, CMTM1, TRGV10, FAM169A, LRRFIP1, GPR18, ZMYM5, SNAI3, MAN2B2, EMSY,
CRACR2A, IST1, SUMO4, PIP4K2A, BORCS5, RP11-85G20.2, SLA2, POLDIP3, SLC35A4, STIM1, GOLGA7, TESPA1, CASS4, EYA3, RBL2, CDC42SE1, P2RY8, SMARCC2, TAB2, SNRPFP1, DAXX, MMGT1, PRKCQ, POLE3, RWDD4P2,
PRUNE1, RAB8B, BRD2, PIGV, ABHD18, AC007919.18, SMARCAL1, MAP1LC3B, RP11-61L23.2, NRM, PIGS, RIN3, RP11-254B13.4, PARP1P1, TPT1P4, FYTTD1, UXS1, IPCEF1, ZNF574, GMCL1, MED29, IKZF4, PLAGL2, PTPN7, STK38,
ZSCAN25, FAM117A, DUSP10, APOBEC3C, RP11-651P23.4, THG1L, POLH, SF1, IL16, STAT4, DPF2, RUNX3, RASSF1, KLHL28, NUP62, SLA, ZFP36L1, PLCXD2, NCR1, IRF2, SLC25A35, PHB1P9, SH3BGRL3, KCNAB2, FGD3,
MRPL49, WIPF1, TRGV7, CCSER2, C1GALT1, SGSH, SKAP1, TRIP4, ATXN7L1, CTC-432M15.3, NUCLEOLIN, ARHGAP9, YWHAZ, RAB3IP, C5orf58, QRICH1, GPR183, MTND4P35, RAB39B, VAMP2, RNF125, FAM120B, PIM2, TINF2, IL17RE,
ERG28, R3HDM1, ARHGAP30, SLFN12L, SEC63P1, KANSL3, ZNF764, MARS2, SUFU, THAP2, PACS1, ADAM8, SUPT3H, PTGDR, CBLL1, TNFAIP3, RHOG, IL27RA, S100A10, PHACTR4, SCAMP2, SHKBP1, GIMAP7, MPZL3, LCP2,
CDC42SE2, RUNX2, FRG1CP, C11orf21, AP000295.9, NPRL2, DOK1, SPN, HNRNPUL1, CNOT9, CXCR4, RFX7, CD96, RP11-550F7.1, TSEN54, USP42, SPRYD7, SCML4, SNRNP27, P2RY10, NAP1L1P1, TOR1A, SLC9A8, ZKSCAN8, TRGC1

Transcription factor: SP2 (Sp2 transcription factor)
